Organism: Caenorhabditis elegans
Source: WormEnrichr library Anatomy AutoRIF
Set type: genes linked to the term through PubMed papers that mention both

Genes (23):
- ace-1 (Acetylcholinesterase 1)
- ace-2 (Carboxylic ester hydrolase)
- anc-1 (Calponin-homology (CH) domain-containing protein;KASH domain-containing protein;Nuclear anchorage protein 1)
- ceh-22 (Homeobox domain-containing protein;Homeobox protein ceh-22)
- ceh-28 (Homeobox protein ceh-28)
- daf-4 (Cell surface receptor daf-4;Serine/threonine-protein kinase receptor;receptor protein serine/threonine kinase)
- dbl-1 (Protein dbl-1)
- itr-1 (Inositol 1,4,5-trisphosphate receptor itr-1)
- pha-2 (Homeobox protein HEX homolog pha-2)
- pha-4 (Defective pharyngeal development protein 4)
- pyr-1 (Glutamine-dependent carbamoyl-phosphate synthase)
- rib-1 (Exostosin-1 homolog)
- rib-2 (Exostosin-like-3 homolog)
- sax-3 (Protein sax-3)
- ser-7 (G-protein coupled receptors family 1 profile domain-containing protein)
- sma-2 (Dwarfin sma-2;MH2 domain-containing protein)
- sma-6 (Serine/threonine-protein kinase receptor sma-6)
- sqv-1 (UDP-glucuronate decarboxylase)
- sqv-8 (Galactosylgalactosylxylosylprotein 3-beta-glucuronosyltransferase sqv-8)
- unc-51 (Serine/threonine-protein kinase unc-51)
- unc-6 (Netrin unc-6)
- unc-68 (Ryanodine receptor)
- unc-73 (CRAL-TRIO domain-containing protein;DH domain-containing protein;Rho guanine nucleotide exchange factor 26;Triple functional domain protein)

Gene set: isthmus
